Organism: Mus musculus
Source: miEAA, GO Annotations indirect mature

microRNAs (241):
mmu-let-7b-5p, mmu-let-7e-5p, mmu-miR-101a-3p, mmu-miR-101b-3p, mmu-miR-103-3p, mmu-miR-105, mmu-miR-107-3p, mmu-miR-10a-5p, mmu-miR-10b-5p, mmu-miR-1187, mmu-miR-1190, mmu-miR-1192, mmu-miR-1194, mmu-miR-1195, mmu-miR-1198-5p, mmu-miR-1199-5p, mmu-miR-124-3p, mmu-miR-125b-2-3p, mmu-miR-125b-5p, mmu-miR-1264-5p, mmu-miR-126a-3p, mmu-miR-129-1-3p, mmu-miR-129-2-3p, mmu-miR-129-5p, mmu-miR-1298-5p,
mmu-miR-134-5p, mmu-miR-136-5p, mmu-miR-139-5p, mmu-miR-141-3p, mmu-miR-144-3p, mmu-miR-148a-3p, mmu-miR-148b-3p, mmu-miR-149-5p, mmu-miR-150-5p, mmu-miR-152-3p, mmu-miR-155-5p, mmu-miR-15a-5p, mmu-miR-15b-5p, mmu-miR-16-5p, mmu-miR-17-5p, mmu-miR-181a-5p, mmu-miR-185-5p, mmu-miR-186-5p, mmu-miR-188-5p, mmu-miR-1892, mmu-miR-1894-5p, mmu-miR-1896, mmu-miR-1897-5p, mmu-miR-1902, mmu-miR-1906,
mmu-miR-1907, mmu-miR-190a-5p, mmu-miR-1912-3p, mmu-miR-1927, mmu-miR-1929-5p, mmu-miR-1931, mmu-miR-194-5p, mmu-miR-1946a, mmu-miR-1946b, mmu-miR-1950, mmu-miR-1955-3p, mmu-miR-1958, mmu-miR-195a-5p, mmu-miR-1960, mmu-miR-1968-5p, mmu-miR-1971, mmu-miR-1981-5p, mmu-miR-19b-3p, mmu-miR-1b-3p, mmu-miR-200a-3p, mmu-miR-203-3p, mmu-miR-204-5p, mmu-miR-205-5p, mmu-miR-210-3p, mmu-miR-211-5p,
mmu-miR-214-3p, mmu-miR-216a-5p, mmu-miR-216b-5p, mmu-miR-21a-5p, mmu-miR-223-3p, mmu-miR-224-5p, mmu-miR-23b-3p, mmu-miR-24-3p, mmu-miR-26a-5p, mmu-miR-28b, mmu-miR-28c, mmu-miR-290a-5p, mmu-miR-291a-3p, mmu-miR-292a-5p, mmu-miR-294-3p, mmu-miR-295-3p, mmu-miR-297a-5p, mmu-miR-297b-3p, mmu-miR-297b-5p, mmu-miR-297c-5p, mmu-miR-298-5p, mmu-miR-29a-3p, mmu-miR-29b-3p, mmu-miR-29c-3p, mmu-miR-301b-3p,
mmu-miR-302a-3p, mmu-miR-302b-3p, mmu-miR-302d-3p, mmu-miR-3057-5p, mmu-miR-3059-5p, mmu-miR-3064-5p, mmu-miR-3072-3p, mmu-miR-3073a-3p, mmu-miR-3074-5p, mmu-miR-3076-3p, mmu-miR-3082-5p, mmu-miR-3085-3p, mmu-miR-3087-3p, mmu-miR-3089-5p, mmu-miR-3097-3p, mmu-miR-30d-5p, mmu-miR-30e-5p, mmu-miR-3103-3p, mmu-miR-3105-3p, mmu-miR-3110-5p, mmu-miR-322-5p, mmu-miR-324-3p, mmu-miR-329-3p, mmu-miR-335-3p, mmu-miR-337-3p,
mmu-miR-339-3p, mmu-miR-339-5p, mmu-miR-340-5p, mmu-miR-342-3p, mmu-miR-343, mmu-miR-344d-3p, mmu-miR-344e-3p, mmu-miR-3470b, mmu-miR-3471, mmu-miR-3472, mmu-miR-3473a, mmu-miR-3473c, mmu-miR-34a-5p, mmu-miR-34b-5p, mmu-miR-34c-5p, mmu-miR-362-3p, mmu-miR-362-5p, mmu-miR-363-5p, mmu-miR-375-3p, mmu-miR-377-3p, mmu-miR-378a-3p, mmu-miR-378b, mmu-miR-3967, mmu-miR-409-5p, mmu-miR-410-3p,
mmu-miR-425-5p, mmu-miR-449a-5p, mmu-miR-449b, mmu-miR-449c-5p, mmu-miR-450b-5p, mmu-miR-452-3p, mmu-miR-466a-3p, mmu-miR-466a-5p, mmu-miR-466b-5p, mmu-miR-466c-5p, mmu-miR-466d-3p, mmu-miR-466d-5p, mmu-miR-466e-3p, mmu-miR-466e-5p, mmu-miR-466f, mmu-miR-466f-3p, mmu-miR-466h-5p, mmu-miR-466i-3p, mmu-miR-466i-5p, mmu-miR-466j, mmu-miR-466k, mmu-miR-466l-3p, mmu-miR-466l-5p, mmu-miR-466m-3p, mmu-miR-466m-5p,
mmu-miR-466n-3p, mmu-miR-466n-5p, mmu-miR-466o-3p, mmu-miR-466o-5p, mmu-miR-466p-5p, mmu-miR-466q, mmu-miR-467f, mmu-miR-467g, mmu-miR-486a-5p, mmu-miR-486b-5p, mmu-miR-494-3p, mmu-miR-495-3p, mmu-miR-497a-5p, mmu-miR-5098, mmu-miR-5101, mmu-miR-511-3p, mmu-miR-5110, mmu-miR-5121, mmu-miR-5123, mmu-miR-5125, mmu-miR-5127, mmu-miR-5130, mmu-miR-5135, mmu-miR-539-5p, mmu-miR-541-5p,
mmu-miR-546, mmu-miR-582-5p, mmu-miR-590-5p, mmu-miR-592-5p, mmu-miR-653-5p, mmu-miR-665-3p, mmu-miR-669b-5p, mmu-miR-669c-3p, mmu-miR-669d-5p, mmu-miR-669f-3p, mmu-miR-669m-3p, mmu-miR-669m-5p, mmu-miR-669n, mmu-miR-672-3p, mmu-miR-675-3p, mmu-miR-677-5p, mmu-miR-679-5p, mmu-miR-681, mmu-miR-690, mmu-miR-696, mmu-miR-7042-5p, mmu-miR-706, mmu-miR-709, mmu-miR-717, mmu-miR-7229-3p,
mmu-miR-741-3p, mmu-miR-758-3p, mmu-miR-759, mmu-miR-761, mmu-miR-7a-5p, mmu-miR-7b-5p, mmu-miR-804, mmu-miR-874-3p, mmu-miR-876-5p, mmu-miR-877-5p, mmu-miR-880-3p, mmu-miR-882, mmu-miR-883a-3p, mmu-miR-883a-5p, mmu-miR-883b-3p, mmu-miR-9-5p

microRNA set: focal adhesion (GO:0005925)
